Organism: Rattus norvegicus
Source: Gene Ontology annotations
Aspect: biological process
Evidence codes: IEA electronic annotation; ISO sequence orthology

Genes annotated directly (4):
- Spi1 (Spi-1 proto-oncogene): involved in, IEA; ISO
- Irf8 (interferon regulatory factor 8): involved in, IEA; ISO
- Muc19 (mucin 19, oligomeric): acts upstream of or within, ISO
- Plcg2 (phospholipase C, gamma 2): acts upstream of or within, ISO

GO term: follicular B cell differentiation
The process in which a B cell in the spleen acquires the specialized features of a follicular B cell. Follicular B cells are major population of mature recirculating B cells in the spleen and are located in the B-cell follicle region.
Identifier: GO:0002316
Synonyms: follicular B lymphocyte differentiation; follicular B-cell differentiation; follicular B-lymphocyte differentiation
Parent terms: is a mature B cell differentiation involved in immune response
